resistance to chemicals: increased (simvastatin)
Saccharomyces cerevisiae S288C, Saccharomyces Genome Database phenotype annotations

Parent terms: is a resistance to chemicals: increased

Genes whose perturbation gives this phenotype (11):
- BIM1 (microtubule-binding protein BIM1): reduction of function, systematic mutation set PMID:34663920
- CHO1 (CDP-diacylglycerol-serine O-phosphatidyltransferase): reduction of function, systematic mutation set PMID:34663920
- HMG1 (hydroxymethylglutaryl-CoA reductase (NADPH) HMG1): reduction of function, systematic mutation set PMID:34663920
- INO1 (inositol-3-phosphate synthase INO1): reduction of function, systematic mutation set PMID:34663920
- LHP1 (tRNA maturation protein LHP1): reduction of function, systematic mutation set PMID:34663920
- NSG2 (Nsg2p): reduction of function, systematic mutation set PMID:34663920
- RPA49 (DNA-directed RNA polymerase I subunit RPA49): reduction of function, systematic mutation set PMID:34663920
- RPS14A (40S ribosomal protein uS11 RPS14A): reduction of function, systematic mutation set PMID:34663920
- SCH9 (serine/threonine protein kinase SCH9): reduction of function, systematic mutation set PMID:34663920
- SKY1 (serine/threonine protein kinase SKY1): reduction of function, systematic mutation set PMID:34663920
- SQS1 (Sqs1p): reduction of function, systematic mutation set PMID:34663920
